Organism: Homo sapiens
Source: Gene Ontology annotations
Aspect: molecular function
Evidence codes: EXP inferred from experiment; IBA biological aspect of ancestor; IDA direct assay; IEA electronic annotation; TAS traceable author statement

Genes annotated directly (1):
- GBE1: enables, IDA PMID:26199317; EXP PMID:8613547; TAS PMID:8613547; TAS; 2 more

GO term: 1,4-alpha-glucan branching enzyme activity
Catalysis of the transfer of a segment of a (1->4)-alpha-D-glucan chain to a primary hydroxyl group in a similar glucan chain.
Identifier: GO:0003844
Synonyms: 1,4-alpha-D-glucan:1,4-alpha-D-glucan 6-alpha-D-(1,4-alpha-D-glucano)-transferase activity; 1,4-glucan-6-(1,4-glucano)-transferase activity
Parent terms: is a hexosyltransferase activity
